Organism: Mus musculus
Source: miEAA, GO Annotations indirect mature

microRNAs (20):
mmu-let-7b-5p, mmu-miR-136-5p, mmu-miR-155-5p, mmu-miR-17-5p, mmu-miR-210-3p, mmu-miR-3065-5p, mmu-miR-31-5p, mmu-miR-340-5p, mmu-miR-466d-5p, mmu-miR-466f, mmu-miR-466h-5p, mmu-miR-466i-5p, mmu-miR-466j, mmu-miR-466k, mmu-miR-466l-5p, mmu-miR-466m-5p, mmu-miR-466n-5p, mmu-miR-5101, mmu-miR-669m-5p, mmu-miR-694

microRNA set: establishment of blood-nerve barrier (GO:0008065)
